# regulation of renal output by angiotensin

Organism: Rattus norvegicus
Source: Gene Ontology annotations
Aspect: biological process
Evidence codes: ISO sequence orthology; TAS traceable author statement

The process in which angiotensin directly modulates the rate of urine output by the kidney.

Genes annotated directly (3):
- Agtr1b (angiotensin II receptor, type 1b): involved in, TAS PMID:10484527
- Agtr1a (angiotensin II receptor, type 1a): acts upstream of or within, ISO
- Agt (angiotensinogen): acts upstream of or within, ISO

Further genes annotated to more specific terms (1):
- Cyba (cytochrome b-245 alpha chain)

Identifier: GO:0002019
Synonyms: angiotensin mediated regulation of renal output; angiotensin-mediated regulation of renal output
Parent terms: is a regulation of blood volume by renin-angiotensin
Child terms with annotated genes: negative regulation of renal output by angiotensin (1)
